Organism: Homo sapiens
Source: Harmonizome dataset HMDB Metabolites of Enzymes
Set type: metabolite
Association: protein-metabolite associations by manual literature curation
Measurement: association by literature curation

Genes (42):
ATP10A ATP11A PLA2G12B ATP8A2 PEMT PLA2G2D PEBP4 PLA2G4A PLSCR2 PLA2G3 PLA2G10 CEPT1 PLA2G6 PLA2G2E PLD3 ATP10B PLA2G4B PLSCR5 ATP11C PLD2 PLD4 PISD NAPEPLD ABHD4 PLA2G5
PLA2G1B ATP9A ATP10D PEBP1 PLSCR1 PLA2G2F ATP8B1 ATP8A1 ATP8B3 SELENOI PLSCR4 ATP8B4 PLD1 PLTP ATP8B2 PLSCR3 ATP11B

Set: PE(20:5(5Z,8Z,11Z,14Z,17Z)/20:1(11Z))
Link: http://www.hmdb.ca/metabolites/HMDB09461
